Organism: Mus musculus
Source: miEAA, GO Annotations indirect mature

microRNAs (4):
mmu-miR-7b-5p, mmu-miR-297a-5p, mmu-miR-17-5p, mmu-miR-301b-3p

microRNA set: receptor diffusion trapping (GO:0098953)
